GO term: MPP7-DLG1-LIN7 complex
Species: Xenopus tropicalis
Database: Gene Ontology annotations
Description: A heterotrimeric protein complex formed by the association of MMP7, DLG1 and either LIN7A or LIN7C; regulates the stability and localization of DLG1 to cell junctions.
Identifier: GO:0097025
Parent terms: is a plasma membrane protein complex; part of adherens junction
Aspect: cellular component
Evidence codes: IBA biological aspect of ancestor; IEA electronic annotation

Genes annotated directly (3):
- lin7a (lin-7 homolog A): part of, IEA; IBA
- lin7b (lin-7 homolog B): part of, IEA; IBA
- lin7c (lin-7 homolog C): part of, IEA
